Organism: Dictyostelium discoideum
Source: Gene Ontology annotations
Aspect: biological process
Evidence codes: IBA biological aspect of ancestor

Genes annotated directly (1):
- DDB_G0276625 (hypothetical protein): involved in, IBA

Further genes annotated to more specific terms (3):
DDB_G0275061 DDB_G0277007 DDB_G0288929

GO term: nucleotide-sugar transmembrane transport
The directed movement of nucleotide-sugars into, out of or within a cell, or between cells, by means of some agent such as a transporter or pore. Nucleotide-sugars are any nucleotide in which the distal phosphoric residue of a nucleoside 5'-diphosphate is in glycosidic linkage with a monosaccharide or monosaccharide derivative.
Identifier: GO:0015780
Parent terms: is a organophosphate ester transport; is a nucleobase-containing compound transport; is a transmembrane transport; is a carbohydrate derivative transport
Child terms with annotated genes: purine nucleotide-sugar transmembrane transport (1); pyrimidine nucleotide-sugar transmembrane transport (2)
